# M07E

Organism: Homo sapiens
Source: Harmonizome dataset CCLE Cell Line Gene CNV Profiles
Set type: cell line
Association: gene-cell line associations by copy number variation of gene across cell lines
Measurement: copy number variation by microarray

A subline of the M-07 human megakaryoblastic leukemia cell line. (BRENDA Tissue and Enzyme Source Ontology, BTO_0005248)

High copy number (88):
CPE, RAC2, SSTR3, CACNG2, C1QTNF6, IL2RB, TMPRSS6, FOXRED2, TXN2, EIF3D, MITF, IFT27, NCF4, CSF2RB, PVALB, CYTH4, APOL3, LL22NC01-81G9.3, MPST, CIMIP4, TST, KCTD17, APOL2, APOL1, APOL4,
SHANK3, UMODL1, MYH9, RBFOX2, LINC02249, HSP90AA4P, FRG1, GPIHBP1, LIN7B, C19orf73, ERVV-1, SNAR-G2, SNAR-G1, CGB2, CGB5, CGB7, CGB1, CGB8, NTF4, FTL, BAX, DHDH, HRC, PPFIA3, TRPM4,
LY6E, LY6S-AS1, SNRNP70, PYCR3, TIGD5, CGB3, LHB, RUVBL2, KCNA7, GYS1, MYB, GSDMD, ADGRB1, AHI1, ZC3H3, JRK, THEM6, LYPD2, SLURP1, GFUS, ARC, GML, CYP11B1, PSCA, LY6K,
LOC100288181, CYP11B2, LY6E-DT, MIR4324, NAPRT, PTP4A3, EEF1D, MROH5, MAFA, RHPN1-AS1, RHPN1, MROH6, FRG2

Low copy number (103):
- GADD45GIP1 (GADD45G interacting protein 1)
- RAD23A (RAD23 nucleotide excision repair protein A)
- DAND5 (DAN domain BMP antagonist family member 5)
- FARSA (phenylalanyl-tRNA synthetase subunit alpha)
- CALR (calreticulin)
- GSC (goosecoid homeobox)
- PCDHB7 (protocadherin beta 7)
- PCDHB8 (protocadherin beta 8)
- PCDHB16 (protocadherin beta 16)
- PCDHB9 (protocadherin beta 9)
- PCDHB10 (protocadherin beta 10)
- PCDHB12 (protocadherin beta 12)
- PCDHB13 (protocadherin beta 13)
- PCDHB11 (protocadherin beta 11)
- CNOT4 (CCR4-NOT transcription complex subunit 4)
- LOC100133286
- MPPED2 (metallophosphoesterase domain containing 2)
- LMOD1 (leiomodin 1)
- NFIX (nuclear factor I X)
- CSTF3-DT (CSTF3 divergent transcript)
- CSTF3 (cleavage stimulation factor subunit 3)
- EIF3M (eukaryotic translation initiation factor 3 subunit M)
- DEPDC7 (DEP domain containing 7)
- MTLN (mitoregulin)
- CCDC73 (coiled-coil domain containing 73)
- PRRG4 (proline rich and Gla domain 4)
- MALL (mal, T cell differentiation protein like)
- RBMS1 (RNA binding motif single stranded interacting protein 1)
- SEMA6D (semaphorin 6D)
- FBXO3 (F-box protein 3)
- C11orf91 (chromosome 11 open reading frame 91)
- HIPK3 (homeodomain interacting protein kinase 3)
- LINC00294 (long independently transcribed non-coding RNA 294)
- CAPRIN1 (cell cycle associated protein 1)
- NAT10 (N-acetyltransferase 10)
- MIR1343 (microRNA 1343)
- QSER1 (glutamine and serine rich 1)
- CAMK1G (calcium/calmodulin dependent protein kinase IG)
- RCN1 (reticulocalbin 1)
- PAX6 (paired box 6)
- EZH2 (enhancer of zeste 2 polycomb repressive complex 2 subunit)
- DCDC1 (doublecortin domain containing 1)
- UTRN (utrophin)
- BCR (BCR activator of RhoGEF and GTPase)
- ELF5 (E74 like ETS transcription factor 5)
- CAT (catalase)
- LMO2 (LIM domain only 2)
- KIAA1549L (KIAA1549 like)
- IMMP1L (inner mitochondrial membrane peptidase subunit 1)
- LTBP1 (latent transforming growth factor beta binding protein 1)
- TCP11L1 (t-complex 11 like 1)
- APIP (APAF1 interacting protein)
- LYPD6B (LY6/PLAUR domain containing 6B)
- HLA-A (major histocompatibility complex, class I, A)
- PAX6-AS1 (PAX6 antisense RNA 1)
- RAPGEF4 (Rap guanine nucleotide exchange factor 4)
- WT1 (WT1 transcription factor)
- PDHX (pyruvate dehydrogenase complex component X)
- EHF (ETS homologous factor)
- LOC100507334 (two pore channel 3 pseudogene)
- CD59 (CD59 molecule (CD59 blood group))
- HOMER2 (homer scaffold protein 2)
- SNORD115-8 (small nucleolar RNA, C/D box 115-8)
- ABTB2 (ankyrin repeat and BTB domain containing 2)
- WT1-AS (WT1 antisense RNA)
- ELP4 (elongator acetyltransferase complex subunit 4)
- ANXA11 (annexin A11)
- XKR4 (XK related 4)
- MARCHF4 (membrane associated ring-CH-type finger 4)
- ATP10A (ATPase phospholipid transporting 10A (putative))
- CCDC149 (coiled-coil domain containing 149)
- CYTOR (cytoskeleton regulator RNA)
- NPHP1 (nephrocystin 1)
- NDUFAF2 (NADH:ubiquinone oxidoreductase complex assembly factor 2)
- A2ML1 (alpha-2-macroglobulin like 1)
- SNORD115-5 (small nucleolar RNA, C/D box 115-5)
- SNORD115-12 (small nucleolar RNA, C/D box 115-12)
- SNORD115-9 (small nucleolar RNA, C/D box 115-9)
- MIR548Q (microRNA 548q)
- SESTD1 (SEC14 and spectrin domain containing 1)
- SNORD115-10 (small nucleolar RNA, C/D box 115-10)
- SNORD109B (small nucleolar RNA, C/D box 109B)
- SNORD109A (small nucleolar RNA, C/D box 109A)
- OR51B5 (olfactory receptor family 51 subfamily B member 5)
- LPP (LIM domain containing preferred translocation partner in lipoma)
- CHL1 (cell adhesion molecule L1 like)
- MMP14 (matrix metallopeptidase 14)
- MRPL52 (mitochondrial ribosomal protein L52)
- STK25 (serine/threonine kinase 25)
- LRP10 (LDL receptor related protein 10)
- SEPTIN2 (septin 2)
- BOK (BCL2 family apoptosis regulator BOK)
- PDCD1 (programmed cell death 1)
- RTP5 (receptor transporter protein 5 (putative))
- HDLBP (high density lipoprotein binding protein)
- NEU4 (neuraminidase 4)
- ATG4B (autophagy related 4B cysteine peptidase)
- THAP4 (THAP domain containing 4)
- GAL3ST2 (galactose-3-O-sulfotransferase 2)
- D2HGDH (D-2-hydroxyglutarate dehydrogenase)
- ING5 (inhibitor of growth family member 5)
- DTYMK (deoxythymidylate kinase)
- FARP2 (FERM, ARH/RhoGEF and pleckstrin domain protein 2)
